M15.122
Homo sapiens, BloodGen3 blood transcription modules

Module aggregate: A2
Method: co-expression across 16 blood transcriptome conditions

Genes (15):
- AHNAK (AHNAK nucleoprotein)
- HNRNPUL2 (heterogeneous nuclear ribonucleoprotein U like 2)
- HSP90AA1 (heat shock protein 90 alpha family class A member 1)
- LOC648000
- LOC653226
- NDUFAF5 (NADH:ubiquinone oxidoreductase complex assembly factor 5)
- OCIAD1 (OCIA domain containing 1)
- OXR1 (oxidation resistance 1)
- SDHAF3 (succinate dehydrogenase complex assembly factor 3)
- SLC35B3 (solute carrier family 35 member B3)
- SMIM12 (small integral membrane protein 12)
- SRP9 (signal recognition particle 9)
- SRSF3 (serine and arginine rich splicing factor 3)
- THYN1 (thymocyte nuclear protein 1)
- TOMM70 (translocase of outer mitochondrial membrane 70)
